Set: DAG1
Species: Homo sapiens
Database: Harmonizome dataset Pathway Commons Protein-Protein Interactions
Description: dystroglycan 1 (dystrophin-associated glycoprotein 1). Dystroglycan is a laminin binding component of the dystrophin-glycoprotein complex which provides a linkage between the subsarcolemmal cytoskeleton and the extracellular matrix. Dystroglycan 1 is a candidate gene for the site of the mutation in autosomal recessive muscular dystrophies. The dramatic reduction of dystroglycan 1 in Duchenne muscular dystrophy leads to a loss of linkage between the sarcolemma and extracellular matrix, rendering muscle fibers more susceptible to necrosis. Dystroglycan also functions as dual receptor for agrin and laminin-2 in the Schwann cell membrane. The muscle and nonmuscle isoforms of dystroglycan differ by carbohydrate moieties but not protein sequence. Alternative splicing results in multiple transcript variants all encoding the same protein.[provided by RefSeq, Apr 2010] (NCBI Entrez Gene Database, 1605)
Link: http://www.ncbi.nlm.nih.gov/gene/1605
Set type: interacting protein
Association: protein-protein associations from low-throughput or high-throughput protein-protein interaction data
Measurement: association by data aggregation

Genes (70):
SRC ELAVL1 PPFIA3 FYN FOLR1 HLA-A LAMA1 PROCR GAPDH ITGB1 ANK2 CD55 PRX BGN UBC NCK1 CD109 RAPSN CSPG4 PIK3R1 ACTN1 RAB10 TFRC CSK ENG
DMD HNF4A P4HB CD276 LAMA2 PLXNB2 PSEN1 MAGI1 WWP2 CORO7 VTN SGCA DSG2 AGR3 SH3KBP1 SNTA1 CAV1 VCL SLC1A5 PTK2 WWP1 AQP4 TLN1 LARGE1 DRP2
JCHAIN CD59 CD44 MPZL1 GRB2 AGRN SHC1 AGR2 CAV3 CPM UTRN LAMA5 ITGA5 NCSTN MAP2 PDIA6 TUBA1A GNAI2 LGALS3 L1CAM
